# ZNF729 (zinc finger protein 729)

Organism: Homo sapiens
Source: ChEA3 tissue library, circulatory
Content: genes co-expressed with the factor in samples of this tissue

Co-expressed genes (300):
COXFA4P2 RP11-434J24.2 RP11-118F2.2 RP11-175B9.3 HSPE1P7 GPR84 RP11-360D2.2 GZMH GADD45G RP3-393E18.1 PA2G4P4 RP11-10G12.2 PDCD5P2 RP11-566K19.12 DTHD1 PSMA6P2 RP1-95L4.3 AC013429.4 SH2D2A RP11-546B8.3 RP11-166B14.1 MGC2752 AC073325.2 CTD-3214H19.12 RP11-147K6.2
RP3-423B22.5 IL23A CRTAM AL928654.7 AC007881.4 DBIP1 RP1-232L24.1 RP11-291H24.1 RP1-181J22.1 RPSAP43 CTD-2583A14.1 FUT6 ACER1 RPL21P7 AC093716.1 FTH1P10 COX7A2P2 RP11-331G2.6 RPL23AP46 RP11-360O19.5 TMPRSS7 RP11-165H4.2 RP11-1079K10.1 RP1-102E24.9 RP11-366M4.1
FTH1P11 RPL41P2 AC004824.1 AC004824.2 ELOBP1 RPL23AP44 HCST EIF4A1P13 RP11-397E7.2 RP11-438P9.1 RP11-216P16.6 FAR2P3 RP11-115D7.3 CTD-2014B16.2 RP11-191L9.5 RP11-452K12.6 AC145141.1 RP11-126M14.1 RP3-399J4.2 RP11-389O22.5 RPL7P29 RPL35P8 RPL21P13 PIWIL1 DOK2
AC007347.1 RP11-415I12.1 CD52 RPL21P126 RP11-425L10.1 RP11-157L10.1 DSG3 RP11-543P15.1 AC017079.4 DIRAS2 RP11-345J4.6 RPS27P15 AC072052.7 RPL36AP53 CTD-2027G2.1 CTD-2301A4.1 AC004938.5 THAP2 RP11-325E5.4 RPS27P23 ELOBP2 RP11-120J4.1 RPS3P1 RP11-953B20.2 TPT1P1
IL1RN RP11-34P1.4 RPS20P2 RPL34P31 RP11-57G10.1 RPL17P20 NAMPTP1 RPL37P23 RP11-57G22.1 RPL21P6 AC019129.1 RPS12P24 C2orf80 AC016691.2 RP11-213N20.1 RP11-332E4.1 RP11-435F13.2 NBPF17P RP11-463H24.1 CALCB RP11-115A15.2 RPL17P22 RP11-347C18.1 RPL36AP55 RPL3P13
RPS17P8 RP11-447H19.4 NIFKP3 RP11-496H15.2 MYL6P1 CYCSP35 FTH1P3 RPL17P51 RPL32P28 SEM1P1 RP11-254A17.1 HNF1A RPL37AP8 AC074019.2 RP3-455J7.3 AC097713.5 RP11-10G12.1 RP11-400K9.1 AC002075.4 RPL34P33 RPS27P14 STAT4 AC015977.5 RPL34P3 CARM1LP
RPL21P129 AC010677.5 RPL39P AC090602.2 LYPD3 CREM APOBEC3H RPL27AP RP11-366L18.1 RP11-25I15.1 AC012671.2 RPL34P23 RP11-364M6.1 RP11-343B5.1 DUSP2 RPS29P6 AL121657.4 AC005786.3 RAB29 BATF AC009517.2 RPL23AP41 RIPK3 RP11-510M2.7 C3AR1
RP5-1056L3.3 RP11-764I5.1 RPL21P42 RP11-351E7.2 RP11-20O24.1 RP11-227H15.7 FTLP6 RPL23AP3 CYP2W1 RPL23AP8 RPL10P14 FAM133DP RPL23AP91 CFHR3 ZEB2P1 AL691477.1 RP11-318G8.1 RP11-486A14.1 RP11-631M6.2 CTC-550B14.1 RP11-208P4.1 RPS7P9 ARHGAP9 ICOS RP11-122G18.7
TNFRSF4 GJB2 RPS20P24 RP11-644F5.15 RPL23AP27 RP11-445N18.3 RP11-53I6.1 RP11-195C7.2 AC013404.1 FOSB RP11-390K5.1 AC005262.4 AC007383.6 AC093106.4 AC079354.6 RPL36AP10 RPL23AP12 RPL21P103 AB019441.29 RP11-1042B17.2 RP11-734C14.2 RP11-79E3.1 RP11-344H11.5 P2RY8 AC096649.1
ASNSP4 RP1-6P5.2 RPS3AP42 SAP18P2 TREM2 AC083863.5 PTMAP8 RPL6P27 SAMSN1 ZAP70 NPM1P27 RPL21P131 RP11-112N23.1 RP3-476K8.4 RP11-501C14.9 RP11-72H11.1 RPL10AP5 AL645728.1 RPL26P34 CTD-2186M15.1 RP11-563H6.1 AC068538.2 RPS27P25 RP11-481E4.1 FTH1P4
RP11-124G5.1 CWC25 IGHVII-44-3 RP4-612B18.1 LIN28B RP11-1042B17.1 RP11-466F5.6 RP11-34P1.2 SPATA31A7 AC104634.3 PCDH11X TMC1 RPL17P37 CD5 GNG5P3 OR4A14P AP000687.1 PIWIL3 RPL36AP21 RP13-130D24.1 ATP1B4 CTB-2L9.1 RP13-235E23.1 TP53AIP1 RPL34P1
RP11-25H11.1 FRG1KP LPAL2 SP140 RP11-50D9.1 RP11-321A17.3 CTB-47B8.1 GZMK AC093826.1 AC006445.7 FGF22 HIGD1AP10 AC079922.2 PSTPIP1 BICDL1 SNRPFP1 SYF2 APOC1P1 DNAJB1P1 CTB-63M22.1 RP11-543B16.1 HLA-DRA RP11-6C10.1 IL2RB NBPF13P
